Organism: Homo sapiens
Source: miEAA, GO Annotations indirect mature

microRNAs (11):
- hsa-miR-145-3p
- hsa-miR-17-3p
- hsa-miR-26b-5p
- hsa-miR-3074-5p
- hsa-miR-335-5p
- hsa-miR-3614-5p
- hsa-miR-6134
- hsa-miR-6500-3p
- hsa-miR-6815-5p
- hsa-miR-6865-5p
- hsa-miR-7854-3p

microRNA set: sodium:sulfate symporter activity (GO:0015382)
